bacterial-type DNA replication initiation
Escherichia coli K-12, Gene Ontology annotations

Any DNA replication initiation that is involved in bacterial-type DNA replication.

Identifier: GO:1902328
Synonyms: DNA replication initiation involved in bacterial-type DNA replication; DNA-dependent DNA replication initiation involved in bacterial-type DNA replication
Parent terms: is a cell cycle DNA replication initiation; part of bacterial-type DNA replication
Aspect: biological process
Evidence codes: IMP mutant phenotype

Genes annotated directly (1):
- dam (DNA adenine methyltransferase): acts upstream of or within, IMP PMID:3891329; IMP PMID:3891330
